Organism: Schizosaccharomyces pombe
Source: Gene Ontology annotations
Aspect: biological process
Evidence codes: IC inferred by curator; IEA electronic annotation; ISO sequence orthology

Genes annotated directly (5):
- fib1 (fibrillarin): involved in, IC; IEA
- nop56 (U3 snoRNP protein Nop56): involved in, ISO
- SPOM_SPBC4.02C (rRNA methyltransferase): involved in, IC
- nop58 (U3 snoRNP protein Nop58): involved in, ISO
- snu13 (U3 snoRNP-associated protein Snu13): involved in, IC

GO term: snoRNA guided rRNA 2'-O-methylation
The posttranscriptional addition of methyl groups to the 2'-oxygen atom of nucleotide residues in an rRNA molecule during ribosome biogenesis using a snoRNA guide that targets the position of methylation.
Identifier: GO:0000452
Parent terms: is a rRNA 2'-O-methylation
